# Methionine Sulfoximine

Organism: Homo sapiens
Source: Harmonizome dataset CTD Gene-Chemical Interactions
Set type: chemical
Association: gene-chemical associations by manual literature curation
Measurement: association by literature curation

A non-proteinogenic alpha-amino acid that is the sulfoximine derivative of methionine . (Chemical Entities of Biological Interest Ontology, CHEBI_47833)

Genes (9):
CCL3, CXCL8, CCL5, VEGFA, GFAP, CCL4, CCL2, GLUL, IL6R

Link: http://ctdbase.org/detail.go?type=chem&acc=D008717
